positive regulation of supramolecular fiber organization
Homo sapiens, Gene Ontology annotations

Any process that activates or increases the frequency, rate or extent of supramolecular fiber organization.

Identifier: GO:1902905
Parent terms: is a positive regulation of cellular component organization; is a regulation of supramolecular fiber organization
Regulates: positively regulates supramolecular fiber organization
Child terms with annotated genes: positive regulation of actin filament depolymerization (12); positive regulation of actin filament polymerization (43); positive regulation of microtubule polymerization (30); positive regulation of microtubule depolymerization (5); positive regulation of actin filament bundle assembly (62); positive regulation of actin nucleation (11); positive regulation of sarcomere organization (6); positive regulation of amyloid fibril formation (5)
Aspect: biological process
Evidence codes: IEA electronic annotation; ISS sequence or structural similarity

Genes annotated directly (1):
- GPX1 (glutathione peroxidase 1): involved in, ISS (has input SNCA)

Genes annotated directly: involved in, IEA (5):
EVL FER FES FCHSD2 FCHSD1

Further genes annotated to more specific terms (155):
S100A10, HCK, SFRP1, MTSS1, LMOD1, NCKAP1L, CDC42EP5, PPM1F, FERMT2, SWAP70, USP8, LPAR1, LMOD2, WNT4, PFN1, WASF2, APOA1, CDK5RAP2, PXN, MAP1B, NRP1, NCK1, MYLK3, PRKCE, WASF1,
BIN1, ROCK2, RHOA, NCK2, EPHA1, SLAIN2, ARHGEF10, TPM1, RAPGEF3, NCKAP1, CLASP1, RAC1, SYNPO2, BRK1, ANKRD53, PFN3, ABI2, NAV3, SEMA5A, GIT1, RHOC, HSPA1B, VASP, BAG4, AMOT,
SMAD3, CD47, MECP2, PPM1E, PYCARD, SERPINF2, CARMIL1, BAIAP2L2, APP, CCN2, CDK5R1, DRG1, PAK1, CDC42EP4, SORBS3, GSN, CCL26, BMP10, TRPV4, BAIAP2, SPAST, SYNPO, RPS3, OCLN, PLEK,
KATNB1, ITGB1BP1, DCTN1, CARMIL2, CTTN, SNX9, SYNPO2L, TGFBR1, CFL1, MIR1-1, CYFIP1, TOGARAM1, CDC42EP3, FLNA, TACR1, MAPRE1, PRKD1, PSEN1, PDXP, TENM1, CFL2, CLU, EDN1, CAV3, CDC42EP1,
SDC4, CCDC88A, CX3CL1, WASF3, LIMK1, SH3PXD2B, WASHC2C, ARHGEF10L, PSRC1, HSPA1A, CRACD, NUMA1, LIMA1, CCR7, MYOC, CCL24, PDE4DIP, CDC42EP2, BAIAP2L1, PROX1, GPR65, WHAMM, F2RL1, ARHGEF15, CKAP5,
ARL2, C15orf62, FHOD1, SKA1, TESK1, RGCC, CCL21, MAPT, APOE, SCIN, LIMCH1, SLAIN1, CSF3, CDC42, NF2, ACTN2, AURKB, TGFB3, PFN2, TAC1, ARF6, PTK2B, CLIP1, VIL1, CCL11,
STMN2, AKAP9, ABL1, FHOD3, ALOX15
